# liposarcoma

Organism: Xenopus laevis
Source: Alliance of Genome Resources disease annotations
Evidence codes: IEA electronic annotation

A connective tissue cancer that arises in fat cells in deep soft tissue retroperitoneum and the extremities.

Associated genes (2):
- fus.S (FUS RNA binding protein S homeolog): implicated via orthology, IEA based on FUS (Hsa)
- fus.L (FUS RNA binding protein L homeolog): implicated via orthology, IEA based on FUS (Hsa)

Further genes annotated to more specific terms (2):
ddit3.S, ddit3.L

Identifier: DOID:3382
Synonyms: lipomatous cancer; liposarcomas; malignant lipomatous tumor; malignant tumor of Adipose tissue
Parent terms: is a sarcoma; is a connective tissue cancer; is a Adipose Tissue Neoplasms
Child terms with annotated genes: myxoid liposarcoma (2)
